Organism: Mus musculus
Source: MSigDB 2026.2.Mm, GO biological process

Members (23):
Ang2, Pop1, Zcchc7, Exosc7, Exosc9, Slfn9, Nsun2, Akt1, Slfn2, Exosc3, Exosc8, Slfn8, Ang4, Exosc10, Rnh1, Exosc2, Wdr4, Ang5, Trdmt1, Plxnb2, Ang, Mettl1, Trnt1

Set: GOBP_TRNA_DECAY
tRNA decay
Exact source: GO:0016078
